GOBP_REGULATION_OF_CHAPERONE_MEDIATED_AUTOPHAGY
Mus musculus, MSigDB 2026.2.Mm, GO biological process

regulation of chaperone-mediated autophagy

Exact source: GO:1904714

Members (5):
- Gfap (glial fibrillary acidic protein)
- Plk3 (polo like kinase 3)
- Snca (synuclein, alpha)
- Ctsa (cathepsin A)
- Snrnp70 (small nuclear ribonucleoprotein 70 (U1))
